Organism: Homo sapiens
Source: Gene Ontology annotations
Aspect: biological process
Evidence codes: IEA electronic annotation; ISS sequence or structural similarity

Genes annotated directly (1):
- SIX2 (SIX homeobox 2): involved in, ISS; IEA

GO term: mesenchymal stem cell proliferation
The multiplication or reproduction of mesenchymal stem cells, resulting in the expansion of a stem cell population. A mesenchymal stem cell, or MSC, is a cell that retains the ability to divide and proliferate throughout life to provide progenitor cells that can differentiate into specialized mesenchymal cells.
Identifier: GO:0097168
Synonyms: MSC proliferation
Parent terms: is a stem cell proliferation
